Visceral muscle cell-4, Gut
Mosquitoes, singleCellBase

Papers: Heterogeneity of midgut cells and their differential responses to blood meal ingestion by the mosquito, Aedes aegypti
Tissue: Gut

Markers, PMID 33188922 (3):
Dpp, WNT4, Wingless
